rno-miR-336-5p
Rattus norvegicus, miRDB v6.0

Method: targets predicted by MirTarget, scored from 50 to 100; a score above 80 is most likely real

Predicted targets, score 80 to 90 (20):
Ahsa1, Cybrd1, Dnal4, Eipr1, Epn3, Etf1, Itih4, Mkks, Nsun2, Ntmt1, Plat, Pus3, RGD1309362, Saxo2, Sema3d, Slc9a7, Syn1, Tceanc2, Timm23, Xpo7

Predicted targets, score 90 to 100 (7):
- Col7a1 (collagen type VII alpha 1 chain)
- Macir (macrophage immunometabolism regulator)
- Nptn (neuroplastin)
- Pou3f3 (POU class 3 homeobox 3)
- Tbc1d7 (TBC1 domain family, member 7)
- Ube2d2 (ubiquitin-conjugating enzyme E2D 2)
- Ythdf3 (YTH N6-methyladenosine RNA binding protein F3)
